Organism: Homo sapiens
Source: miEAA, NPInter mature

microRNAs (1):
- hsa-miR-106a-3p

microRNA set: RP11-696N14.1
